# GO0030510 regulation of bmp signaling pathway

Organism: Mus musculus
Source: miEAA, miRWalk GO mature

microRNAs (9):
mmu-miR-124-3p, mmu-miR-17-5p, mmu-miR-181a-5p, mmu-miR-29b-3p, mmu-miR-301b-3p, mmu-miR-340-5p, mmu-miR-503-5p, mmu-miR-541-5p, mmu-miR-758-3p
